PMC8371045-42003 2021 2495 MOESM2 ESM.xlsx-Up-regulated Genes-Ensembl Id
Homo sapiens, Enrichr library Rummagene signatures

Study: PMC8371045
Set type: gene sets mined from supplementary tables of open-access papers
Resource: https://rummagene.com/

Labelled up (745):
ABAT ABCA5 ABCC9 ACAN ACRBP ACTN2 ADAP1 ADCY10 ADGRD1 ADGRL4 ADPRM AFF4 AGAP1 AGXT AHI1 AKAP9 AKNAD1 AKR1D1 ALDH8A1 ALOXE3 AMDHD1 AMY1A AMY1B AMY1C AMY2A
AMY2B ANGPT2 ANGPT4 ANGPTL4 ANKAR ANKRD12 ANKRD26 ANKRD31 ANKRD50 ANO9 AP3B2 AP5Z1 APC APLF ARAP2 ARC ARHGAP12 ARHGEF33 ARID4B ARL13B ARL14 ARL14EP ARL4A ARL5B ARRDC3
ARRDC4 ASB2 ASH1L ASNS ATAD2B ATAD5 ATF3 ATF7IP ATF7IP2 ATOSA ATP6V1C1 ATP8A1 AZI2 BAALC BATF2 BAZ1A BAZ2B BCAS1 BDP1 BEST3 BHLHE41 BIK BIRC2 BIRC3 BLTP3B
BLZF1 BMP3 BRAF BRCA2 BROX BSN BTG4 CACNB2 CADM1 CALHM4 CASP8AP2 CCAR1 CCDC121 CCDC15 CCDC154 CCDC181 CCDC186 CCDC38 CCDC62 CCDC66 CCDC73 CCL4 CCL4L1 CCL4L2 CCL5
CCNB3 CCNL1 CCNT2 CCR4 CCSER2 CD163 CD209 CD22 CD300A CD300C CD300LB CDC14A CEBPZ CENPC CEP112 CEP135 CEP152 CEP162 CEP170 CEP290 CEP295 CEP295NL CEP350 CEP83 CEP95
CFAP251 CFAP299 CFAP54 CFAP57 CFAP58 CFAP69 CH25H CHGB CHIC1 CHM CHORDC1 CIART CLCN6 CLHC1 CLK1 CLK4 CMYA5 CNOT4 CNTN5 COLQ CPEB2 CPEB3 CPEB4 CPNE4 CREB5
CREBRF CRY1 CRYM CSF3 CSPP1 CSRNP1 CTH CTSE CWC22 CWF19L2 CXCL1 CXCL10 CXCL11 CXCL2 CXCL3 CYB5R4 CYLD CYP1A1 CYP1B1 CYP2J2 DCAF17 DCAF4 DCAF4L1 DCAF4L2 DCDC2C
DDIT3 DDX60 DENND2C DENND4A DHX29 DLX2 DMTF1 DNAH17 DNAH6 DNAH7 DNAI3 DNAI4 DNAJC2 DNTTIP2 DSCAM DTX4 DUS4L DUSP8 DYNC2H1 DZIP3 E2F7 EEA1 EFCAB6 EFCAB7 EGR1
EGR2 EGR3 ELFN1 ENAM ENO3 EPC1 EPC2 ERCC6L2 ERO1B ESCO1 ESF1 EXPH5 F10 FA2H FAM133A FAM133B FAM151B FAM221A FANCM FBXO30 FER FGF18 FGG FHAD1 FILIP1L
FLACC1 FLCN FLRT2 FLVCR2 FMN1 FNBP4 FNDC3A FNIP1 FOS FOSB FOXN2 FREM1 FRS2 FSD1L FYB1 GAD1 GADD45A GAS2L3 GBP5 GCFC2 GDAP1 GEM GEN1 GNPDA1 GOLGA4
GORAB GPATCH2 GPBP1 GPCPD1 GPHRA GPHRB GPR142 GPR158 GPR35 GPR37L1 GPRASP1 GPRC5C GRHL1 GRIA1 GRIK2 GRIN2A GRK3 GSG1L GTF2H1 GUCA1B GZF1 H4C1 H4C11 H4C12 H4C13
H4C14 H4C15 H4C16 H4C2 H4C3 H4C4 H4C5 H4C6 H4C8 H4C9 HAL HAS2 HCFC2 HDAC9 HDX HECTD2 HELB HELQ HEY1 HIF1A HLF HMOX1 HOMER1 HRK HSPA4L
HSPB8 HSPBAP1 HUS1 HYCC2 ID2 IER2 IFIH1 IFNB1 IFNE IFNL1 IFNL2 IFNL3 IFT88 IL13RA2 IL1A IL1R1 IL33R IL36B IL6ST ING3 INO80D INPP5D INSC INTS12 INTS6
IQUB IRF6 IRGM ITGAM ITSN2 JMJD1C KANSL1L KBTBD8 KCND2 KCNJ2 KCNQ3 KCNT2 KDM6A KDM6B KDM7A KIAA0586 KIF1A KIF6 KITLG KLF10 KLF11 KLF15 KLF4 KLHL28 KMO
KNDC1 KPTN KRABD5 KRT16 LACC1 LCA5 LCORL LEKR1 LEPR LGALS8 LIG4 LINS1 LIPT1 LMNTD1 LONRF3 LPAR6 LRCH2 LRIF1 LRP1B LRP2 LRRC37A LRRC37A2 LRRC37A3 LRRC37B LRRC39
LRRC49 LRRC66 LRRIQ1 LRRTM2 LSMEM1 LTN1 LVRN LYST MAF MAGI2 MAK MAP4K5 MARCHF7 MATR3 MCTP1 MED13 MICU3 MIER1 MITD1 MMP10 MMP13 MMP16 MMP19 MMP8 MMRN2
MNDA MORC3 MOSPD2 MPHOSPH10 MSR1 MX1 MX2 MXD1 MYCT1 MYH7 MYLK3 MYO16 MYO5B MYSM1 N4BP2 NAA16 NAALAD2 NALF1 NAMPT NAV3 NBEAL1 NBN NEB NEDD4 NEK1
NEK10 NEMF NEURL3 NFAT5 NFE2L2 NFKB1 NFKB2 NFKBIB NFKBIE NIPBL NLGN3 NOC3L NOCT NOL8 NOP58 NOS3 NPY1R NR1D1 NR1D2 NR4A3 NR5A2 NRXN1 NSRP1 NSUN6 NUFIP1
OBI1 ODR4 ONECUT2 OPN5 OSGIN1 OTUD1 OVGP1 PALB2 PAMR1 PATL2 PCBP3 PCDH9 PCLO PDGFA PDZD2 PER1 PER2 PER3 PHACTR1 PHC3 PHIP PIBF1 PIK3C2A PIK3R1 PINLYP
PLA2G4A PLA2G4C PLCB4 PLCG2 PLEKHG1 PLIN2 PNOC POLI POLK PPFIA2 PPIG PPM1E PPP1R15A PPP4R4 PPY PRLR PRMT9 PRPF39 PTBP2 PTGS2 PYHIN1 PYROXD1 QRFPR RAB37 RAB3IL1
RAB9A RAD50 RADIL RALGAPA1 RANBP2 RANBP3L RAP1GAP RASSF8 RASSF9 RC3H1 RCSD1 REL RELB RERG RESF1 REV3L RFPL1 RFPL2 RFPL3 RFPL4A RFPL4AL1 RFX3 RICTOR RIMOC1 RIT1
RLF RND1 RNF19A RNF6 RNMT ROS1 RPAP2 RPAP3 RPGR RRAGC RRAGD RSPH4A RSPO3 RSRC2 RXRG RYR2 SAMD15 SAMD9L SASS6 SAT1 SCAPER SCFD1 SCIN SCN11A SCN3A
SCUBE2 SCUBE3 SCYL2 SCYL3 SDCBP SDK1 SDSL SEMA3D SEMA4A SEMA4D SEPSECS SERPINE3 SETDB2 SETX SFR1 SIRT1 SLC12A7 SLC16A9 SLC1A3 SLC22A1 SLC25A25 SLC26A11 SLC30A3 SLC35F1 SLC41A2
SLC6A12 SLC8A2 SLCO5A1 SLIT2 SLITRK6 SLK SMC6 SNAPC1 SNX16 SOX30 SOX5 SP100 SPAG9 SPATA4 SPINK1 SPRED3 SPTA1 SREK1 SRFBP1 STXBP3 STXBP4 SULT1C2 SWT1 SYNJ1 SYT1
SYT14 TACR1 TACR2 TAF1A TAF1D TAF2 TAFA3 TAGLN3 TANK TATDN1 TEF TENT2 TENT5C TET2 TEX29 TFEC THAP1 THOC1 THSD7A THSD7B THUMPD2 TINCR TIPARP TKTL1 TLK1
TMC5 TMEM132B TMEM232 TNFAIP3 TNFRSF9 TNIP3 TOGARAM1 TP63 TPH1 TRAF1 TRAPPC8 TRIM36 TRIM61 TRIP11 TRMT13 TRPC4 TRPM7 TSGA10 TSPAN2 TTC21A TUBE1 TUT7 TYW1 TYW1B TYW5
U2SURP UAP1L1 UBN2 UNC13A UNC80 UPF2 UPF3B USP15 USP16 USP25 USP36 USP53 UTS2B VCPKMT VGF VRK2 VWDE WASHC2A WASHC2C WASHC4 WDR35 WHAMM XIRP2 XRN1 YOD1
ZBTB1 ZBTB10 ZBTB21 ZBTB43 ZBTB6 ZC3H12C ZC3H12D ZC3H6 ZC3HAV1 ZEB1 ZEB2 ZFP36 ZFP37 ZFYVE16 ZGLP1 ZGRF1 ZMYM5 ZNF107 ZNF117 ZNF124 ZNF136 ZNF184 ZNF208 ZNF23 ZNF235
ZNF267 ZNF268 ZNF280C ZNF292 ZNF354A ZNF382 ZNF419 ZNF420 ZNF436 ZNF462 ZNF474 ZNF484 ZNF490 ZNF507 ZNF566 ZNF583 ZNF595 ZNF597 ZNF638 ZNF644 ZNF654 ZNF670 ZNF697 ZNF708 ZNF716
ZNF718 ZNF726 ZNF728 ZNF729 ZNF732 ZNF773 ZNF804A ZNF878 ZNF880 ZNF90 ZNF91 ZNF99 ZNG1A ZNG1B ZNG1C ZNG1E ZNG1F ZRSR2 ZRSR2P1 ZSCAN12
